Relations of Homo sapiens NT5C1B in curated interaction databases, through Pathway Commons

NT5C1B interacts with AGRN (BioGRID) [PMID 29872149]; UBC (BioGRID) [PMID 23314748]; UBE2M (BioGRID) [PMID 28581483].